GO term: Barr body
Species: Homo sapiens
Database: Gene Ontology annotations
Description: A structure found in a female mammalian cell containing an unpaired X chromosome that has become densely heterochromatic, silenced and localized at the nuclear periphery.
Identifier: GO:0001740
Parent terms: is a nuclear chromosome; is a X chromosome
Aspect: cellular component
Evidence codes: IBA biological aspect of ancestor; IDA direct assay; IEA electronic annotation

Genes annotated directly (5):
- SMCHD1 (structural maintenance of chromosomes flexible hinge domain containing 1): is active in, IBA | located in, IDA PMID:23542155; IEA
- MACROH2A1 (macroH2A.1 histone): located in, IDA PMID:11331621; IDA PMID:18936163; IEA
- LRIF1 (ligand dependent nuclear receptor interacting factor 1): located in, IDA PMID:23542155; IEA
- FIRRE (firre intergenic repeating RNA element): located in, IDA PMID:24463464
- MACROH2A2 (macroH2A.2 histone): located in, IDA PMID:11331621; IEA

Shown not to apply (1):
- H2AZ1 (H2A.Z variant histone 1): located in, IDA PMID:11331621
